# zinc ion import into Golgi lumen

Organism: Canis lupus familiaris
Source: Gene Ontology annotations
Aspect: biological process
Evidence codes: IBA biological aspect of ancestor; IEA electronic annotation

The directed import of zinc(2+) from the cytosol across the Golgi membrane into the Golgi lumen.

Genes annotated directly (3):
- SLC30A5 (solute carrier family 30 member 5): involved in, IBA; IEA
- SLC30A6 (solute carrier family 30 member 6): involved in, IEA
- SLC30A7 (solute carrier family 30 member 7): involved in, IBA; IEA

Identifier: GO:1904257
Synonyms: cytosol to Golgi apparatus zinc transport; zinc II ion import across Golgi membrane; zinc ion import across Golgi membrane; zinc ion import into Golgi apparatus; zinc(2+) import across Golgi membrane
Parent terms: is a zinc ion import into organelle; is a cytosol to Golgi apparatus transport
